Organism: Macaca mulatta
Source: Gene Ontology annotations
Aspect: molecular function
Evidence codes: IBA biological aspect of ancestor; IEA electronic annotation

Genes annotated directly (5):
- KYAT1 (kynurenine aminotransferase 1): enables, IEA; IBA
- KYAT3 (kynurenine aminotransferase 3): enables, IEA; IBA
- LOC717142: enables, IBA; IEA
- AADAT (aminoadipate aminotransferase): enables, IBA; IEA
- GOT2 (glutamic-oxaloacetic transaminase 2): enables, IEA

GO term: L-kynurenine:2-oxoglutarate transaminase activity
Catalysis of the reaction: 2-oxoglutarate + L-kynurenine = H2O + kynurenate + L-glutamate. The product 4-(2-aminophenyl)-2,4-dioxobutanoate is converted into kynurenate by a spontaneous reaction. Also acts on 3-hydroxykynurenine to form xanthurenate.
Identifier: GO:0016212
Synonyms: kynurenine-oxoglutarate aminotransferase activity; kynurenine-oxoglutarate transaminase activity
Parent terms: is a transaminase activity
